Transcription factor: NFATC4 (nuclear factor of activated T cells 4)
Species: Homo sapiens
Database: ChEA3 tissue library, upper GI
Content: genes co-expressed with the factor in samples of this tissue

Co-expressed genes (300):
NEURL2, FUCA2, TGFBR3, RO60, COL16A1, LTBP4, MSTN, AC012066.1, RPS20, HPR, ELN, MARF1, HMGB3P22, SMARCA2, ELL3, RP5-837I24.5, UBAP1L, ACSM6, RP11-79P5.10, PPP1R21, ATP6V0E1P2, GOLGA8VP, RP11-536C10.20, NID1, CHSY1,
RP11-543E8.2, PEG10, RP5-901A4.4, RPS3AP49, ABI3BP, ZNF623, RP11-366M4.11, EIF1P5, RP11-215D10.1, COX4I1P1, GSTT2, PCDH18, PDHX, FMOD, COL21A1, FST, RARRES2, SPIDR, HELQ, PKN2, RPLP2, AC243756.1, BICRAL, MED8, COL6A5,
FBLN5, COL5A1, EDNRA, ANGPTL2, RP11-29H23.7, ABCG2, MCC, POU3F4, PKDCC, PMP22, GPC3, FSTL1, RPL12P19, MYL5, RPL9P8, PPIAL4E, RPL19P13, AC138645.2, CALD1, OAF, SDC2, G0S2, RP11-494K3.2, RP1-145M24.1, MFAP4,
ZEB2, PRP4K, FZD2, ZNF697, TCF21, FGFR2, RP11-114H23.3, LUM, EDA, ZIM3, ACP1, GPR63, AC159540.14, COL4A5, ZCCHC7, FGFR4, TMEM98, DUTP1, CCND2, RP11-33B1.1, BTN3A3, OPRL1, HMGB1P4, RP11-366I13.3, UGGT2,
GRIN3B, TAMALIN, NR2F2, CYTL1, HMGXB4, AC145141.1, MBNL2, RPS3AP4, FBXL7, TMEM119, CD81, KANSL1, LENG9, RP11-213G2.5, TRIM24, RPL15P3, ANTXR1, ZKSCAN5, PLD3, RBPMS, CTA-85E5.6, NR2F1, SLC19A1, FBN3, ZNF114,
FNDC3B, SHFL, CDH11, TUBBP6, RHCE, RP11-460I13.6, FAM43B, RPL3P1, USP51, LAMA4, MAEL, GSTT1, KRT8P30, GRIA3, MSRB2, TCEAL9, NEO1, GAB1, DACH2, SEPTIN12, RPL7, NLGN1, PMCHL2, RGPD1, STARD9,
PYY, SYT15, TWSG1, MRPS18A, BTF3P8, ZNF184, SGMS1, FZD8, PCDH7, SSBP2, TIMP2, RP11-209M4.1, NACA4P, RPL37A, RPL17P26, HMGB3P27, C4orf46, RPL41, BEX3, MMP11, NT5DC4, RPL17-C18orf32, CTD-2184D3.1, PPID, UPF3AP2,
CTC-398G3.2, IL11RA, RP1-181J22.1, KATNBL1P2, RP11-221H10.2, FBN1, HVCN1, RP11-505K1.1, RP11-267M23.7, KLF2P4, LURAP1L, PEX11G, NOTCH2NLA, FGFR1, AC009313.2, COL14A1, KRT10-AS1, CHD6, EYS, RP11-385D13.1, HORMAD2, MAPK7, FAR2P2, FREM1, WASHC1,
ZNF571, UCMA, CTD-2021A8.3, MGAT4EP, INMT, FCHSD1, DOK6, DNAJB4, CSNK1A1P1, RPL13A, SPARC, SEPTIN11, ARMCX4, MAPK6P2, SUPT20HL1, PEAR1, ZNF684, HIBCH, RARRES1, ISLR, PRICKLE1, CCDC28A, GPX8, MLH3, AC118758.1,
KRT10, CLK1, CD248, AC016909.2, PROX1, DZIP1, F2R, RP11-91I11.1, CPN1, IL18BP, TOMM22P5, NLGN4X, QPCT, DACH1, ROR2, TRAPPC5, CNRIP1, AXIN2, BMI1, RP11-100N21.1, BRF2, RAB34, AC005722.4, NPR2, GS1-111G14.1,
UBE2FP3, MYL10, RP4-800M22.1, PXDN, CREB3L1, FFAR3, PRKRA, DRD4, IRF2BP2, PDE6G, HEATR4, MMP23B, VTN, WNK3, SMIM3, RPL27A, STON1, RP5-1065J22.2, GOT1L1, PDGFRB, CYBRD1, CEP85L, IRF1, DCHS1, PABPC4L,
TARS3, RP11-50D9.1, TNC, FAT4, HECTD2, SLC22A8, GSTM2, NKAIN4, ZNF148, RRP8, INKA1, SLC7A5P1, RPL15, ADAMTS12, LY75, NBAS, RAB13, MPDZ, RP11-124D2.1, RPS19, PBX1, SLC16A4, MAGED4B, IFFO1, NACAP8
